1st posterior cell
Drosophila melanogaster, FlyBase phenotype annotations (phenotypic class, or the anatomical structure affected)

Genes whose perturbation gives this phenotype (1):
- sha (shavenoid): sha<VB13> (ventral & wing hair) PMID:16322503
